dilated third ventricle
Mus musculus, Mouse Genome Informatics, Mammalian Phenotype annotations of single-gene genotypes

the luminal space of the third ventricle is increased in volume or area, usually with an increase in contained fluid, in the narrow cleft inferior to the corpus callosum, within the diencephalon, between the paired thalami; its floor is formed by the hypothalamus, its anterior wall by the lamina terminalis, and its roof by ependyma; it communicates with the fourth ventricle by the cerebral aqueduct, and with the lateral ventricles by the interventricular foramina

Identifier: MP:0000827
Synonyms: 3rd ventricle dilation; dilated 3rd ventricle; dilated third ventricles; dilated ventricle of diencephalon; dilated ventriculus tertius; ventriculus tertius dilation
Parent terms: is a abnormal third ventricle morphology; is a dilated brain ventricle

Genes whose perturbation gives this phenotype (36):
- Hsf2 (heat shock factor 2): Hsf2<tm1Miv>/Hsf2<tm1Miv> PMID:12748967
- Chd7 (chromodomain helicase DNA binding protein 7): Chd7<Coa1>/Chd7<+> PMID:22658483
- Nfix (nuclear factor I/X): Nfix<tm1Aes>/Nfix<tm1Aes> PMID:17353270
- Dscam (DS cell adhesion molecule): Dscam<del17>/Dscam<del17> PMID:21904980
- Emx2 (empty spiracles homeobox 2): Emx2<tm1Pgr>/Emx2<tm1Pgr> PMID:9012509
- Nfia (nuclear factor I/A): Nfia<tm1Rmg>/Nfia<tm1Rmg> PMID:10518556
- Mcidas (multiciliate differentiation and DNA synthesis associated cell cycle protein): Mcidas<em1Sroy>/Mcidas<em1Sroy> PMID:30877126
- Fzd3 (frizzled class receptor 3): Fzd3<tm1(FZD3)Lex>/Fzd3<tm1(FZD3)Lex> PMID:21746835
- inad: inad/inad PMID:15859351
- Rnd3 (Rho family GTPase 3): Rnd3<Gt(IST12405G10)Tigm>/Rnd3<Gt(IST12405G10)Tigm> PMID:23630292
- Dpcd (deleted in primary ciliary dyskinesia): Dpcd/Poll<Gt(OST280355)Lex>/Dpcd/Poll<Gt(OST280355)Lex> PMID:20080492
- Nme7 (NME/NM23 family member 7): Nme7<Gt(OST31116)Lex>/Nme7<Gt(OST31116)Lex> PMID:20080492
- Cep55 (centrosomal protein 55): Cep55<em1.1Hyli>/Cep55<em1.1Hyli> PMID:33475699
- Pkd1 (polycystin 1, transient receptor potential channel interacting): Pkd1<tm2.2Bol>/Pkd1<tm2.2Bol> PMID:19774080; Pkd1<tm3.2Bol>/Pkd1<tm3.2Bol> PMID:19774080
- Kif6 (kinesin family member 6): Kif6<tm1c(KOMP)Mbp>/Kif6<tm1c(KOMP)Mbp> PMID:30475797
- Ncoa6 (nuclear receptor coactivator 6): Ncoa6<tm1Pera>/Ncoa6<tm1Pera> PMID:12556486
- Ulk4 (unc-51-like kinase 4): Ulk4<tm1Lex>/Ulk4<tm1Lex> PMID:21746835; Ulk4<tm1a(KOMP)Wtsi>/Ulk4<tm1a(KOMP)Wtsi> PMID:27445138
- E2f5 (E2F transcription factor 5): E2f5<tm1Dli>/E2f5<tm1Dli> PMID:9553039
- Ncor1 (nuclear receptor co-repressor 1): Ncor1<tm1Rsd>/Ncor1<tm1Rsd> PMID:11030619
- Msx1 (msh homeobox 1): Msx1<tm1Bero>/Msx1<tm1Bero> PMID:12874124
- Spag6l (sperm associated antigen 6-like): Spag6l<tm1Jfs>/Spag6l<tm1Jfs> PMID:12167721
- Dhcr7 (7-dehydrocholesterol reductase): Dhcr7<tm2Fdp>/Dhcr7<tm2Fdp> PMID:16446309; Dhcr7<tm1Fdp>/Dhcr7<tm2Fdp> PMID:16446309
- Nek1 (NIMA (never in mitosis gene a)-related expressed kinase 1): Nek1<kat>/Nek1<kat> PMID:9070925; Nek1<kat-2J>/Nek1<kat-2J> PMID:9070925
- hy1 (hydrocephalus 1): hy1/hy1
- Zic5 (zinc finger protein of the cerebellum 5): Zic5<tm1Sia>/Zic5<tm1Sia> PMID:15736266
- Cfap43 (cilia and flagella associated protein 43): Cfap43<em1Sono>/Cfap43<em1Sono> PMID:31004071
- Ophn1 (oligophrenin 1): Ophn1<tm1Bill>/Y PMID:17728457
- Pfdn5 (prefoldin 5): Pfdn5<nmf5a>/Pfdn5<nmf5a> PMID:20956523
- Gmnc (geminin coiled-coil domain containing): Gmnc<tm1.1Strc>/Gmnc<tm1.1Strc> PMID:26933123
- Napa (N-ethylmaleimide sensitive fusion protein attachment protein alpha): Napa<hyh>/Napa<hyh> PMID:2364541
- Ccdc39 (coiled-coil domain containing 39): Ccdc39<prh>/Ccdc39<prh> PMID:21515572
- Myh10 (myosin, heavy polypeptide 10, non-muscle): Myh10<tm4Rsad>/Myh10<tm4Rsad> PMID:16481398
- Celsr2 (cadherin, EGF LAG seven-pass G-type receptor 2): Celsr2<tm1Lex>/Celsr2<tm1Lex> PMID:21746835
- Hsf1 (heat shock factor 1): Hsf1<tm1Ijb>/Hsf1<tm1Ijb> PMID:15183515
- Mboat7 (membrane bound O-acyltransferase domain containing 7): Mboat7<tm1Lex>/Mboat7<tm1Lex> PMID:21746835
- Col18a1 (collagen, type XVIII, alpha 1): Col18a1<tm1Hms>/Col18a1<tm1Hms> PMID:15254016
